Organism: Homo sapiens
Source: Harmonizome dataset GO Biological Process Annotations
Set type: biological process
Association: gene-biological process associations from curated gene annotations
Measurement: association by literature curation

Genes (10):
- ADORA1 (adenosine A1 receptor)
- ARRB2 (arrestin beta 2)
- ASIC3 (acid sensing ion channel subunit 3)
- CALCA (calcitonin related polypeptide alpha)
- EPHB1 (EPH receptor B1)
- HTR2A (5-hydroxytryptamine receptor 2A)
- LXN (latexin)
- MMP24 (matrix metallopeptidase 24)
- NR2F6 (nuclear receptor subfamily 2 group F member 6)
- NTRK1 (neurotrophic receptor tyrosine kinase 1)

Gene set: detection of temperature stimulus involved in sensory perception
The series of events in which a temperature stimulus is received and converted into a molecular signal as part of sensory perception. (Gene Ontology, GO_0050961)
Link: http://amigo.geneontology.org/amigo/term/GO:0050961
